GO term: mitochondrial electron transport, ubiquinol to cytochrome c
Species: Macaca mulatta
Database: Gene Ontology annotations
Description: The transfer of electrons from ubiquinol to cytochrome c that occurs during oxidative phosphorylation, mediated by the multisubunit enzyme known as complex III.
Identifier: GO:0006122
Parent terms: is a aerobic electron transport chain; part of mitochondrial ATP synthesis coupled electron transport
Aspect: biological process
Evidence codes: IBA biological aspect of ancestor; IEA electronic annotation

Genes annotated directly (5):
- UQCRH (ubiquinol-cytochrome c reductase hinge protein): involved in, IEA
- UQCR11 (ubiquinol-cytochrome c reductase, complex III subunit XI): involved in, IEA
- UQCRQ (ubiquinol-cytochrome c reductase complex III subunit VII): involved in, IEA; IBA
- MBD3 (methyl-CpG binding domain protein 3): involved in, IEA
- UQCRB (ubiquinol-cytochrome c reductase binding protein): involved in, IBA; IEA

Genes annotated directly: involved in, IBA (6):
F7G769 LOC705178 LOC700087 CYCS CYTB CYC1
